ZKSCAN8 (zinc finger with KRAB and SCAN domains 8)
Homo sapiens, ChEA3 tissue library, innate immunity

Content: genes co-expressed with the factor in samples of this tissue

Co-expressed genes (300):
SHPRH, S100PBP, PHC3, TTC14, PLA2G6, NR2C2, CCDC14, GLCCI1, SIN3A, DDX17, USP34, TUT4, TRPC3, ZNF385B, ARHGEF7, TAF1, SLC25A36, ZC3H11A, USP49, NKTR, RBM33, SETD2, VPS13A, IREB2, BCLAF3,
RFX7, PHLPP1, POGZ, ORC2, FGF10, HIPK1, UBN2, CASP8AP2, ZFP62, PHF3, MBTD1, HP1BP3, NSUN5P1, TCERG1, POU2F1, TNRC6A, TTBK2, HECTD4, ZBTB44, RFC1, ZMYM4, ZNF738, KMT2C, POLI, RP11-1264N5.1,
ZNF445, GPSM2, SEC31B, ANKRD46, KMT2A, CREBZF, ZNF621, SMC1A, ANKRD17, UBXN7, SETD5, PABPC1, NF1, TPR, RBM26, SMARCC1, NSD2, CNGA3, ARID1A, ZKSCAN1, TOPBP1, PRRC2C, PDCD4, GATAD2B, ZNF518A,
NAPG, ZNF609, KIAA1143, SERINC3, PEX1, SOCS7, XPOT, DPY19L3, HERC1, EIF4B, PUM2, MIB1, ARID1B, RPRD1A, CSNK2A1, HERC2P9, CHAMP1, ZNF292, METTL14, U2SURP, BMS1P22, ZMYM3, RNMT, HERC2, PM20D2,
SECISBP2, MKLN1, RPRD2, STAG3L5P, THOC2, R3HDM2, LRRC37BP1, CEP57, CLASP1, CLCC1, CAD, LRIG2, AKAP9, HNRNPA3P15, TTC21B, TOP2B, SNRNP48, ZC3H6, ADNP, TASOR, DCAF17, KAT6B, ZNF883, BACH2, LIG3,
SMC5, BRD10, MDC1, ZSCAN29, AGO3, TMEM245, SMC4, CCP110, HPS4, BBX, CEP97, SRRM1, RHPN2, TSLIG3B, PDS5B, TAOK1, ROCK2, ALG10B, BCLAF1, PDS5A, LARP1, EEF2, HNRNPUL1, IPO9, TCF20,
UBR5, CKAP5, RAD18, HNRNPH1, RCOR3, PANK1, PHF12, SLC35E2B, SMG1, CHD4, HMG20A, TOMM20, RBM27, ATL2, TCF12, LCOR, CSPP1, ACACA, GSE1, XPO1, ZC3H14, ARMCX2, MDN1, GTF2I, RAB3GAP2,
MINDY2, SRRM2, ZRANB2, TRIM44, ARFGEF1, AFF2, TRO, TRIM33, ZMYM2, BOD1L1, LRRC58, LATS1, MRTFB, PCNT, MYCBP2, CNOT6, STARD9, NSD3, GOLGB1, ATXN2, HERC2P2, CICP14, TSC2, MRPS18AP1, EIF3E,
MYSM1, KIAA1958, EEF1G, ARHGAP19, ZNF217, PNISR, RLIM, VIRMA, TTC17, POM121C, PRKDC, PKP4, NHLRC2, ZNF558, SNRNP200, ANKIB1, NONO, UPF3A, EP400, ZNF605, CHD6, ANKRD36, TBL1XR1, TIAL1, HAUS6,
HNRNPU, CICP7, USP48, PDCD7, FBXW8, ZNF770, ADAM22, FAN1, SPIN2A, IRF2BP2, PRRC2B, CBFA2T2, PRKCZ, MYO9A, YLPM1, MARCHF6, CAPRIN1, SF3B1, MSI2, ZDBF2, AC004980.10, HACE1, ZNF275, RNF38, NPEPPS,
RSBN1, NNT, TARBP1, KAT6A, BPNT2, TRRAP, BAZ2B, DIP2A, QSER1, TOMM20P4, HNRNPR, GPALPP1, EPM2AIP1, ARHGAP44, GTF2IP14, GOLPH3L, SYNGAP1, DCAF7, ILF3, DMTF1, ALKAL2, BDP1, TP53BP1, COPS2, SMAD4,
GOLGA8G, HEATR5B, STAU2, SACS, RP11-98J23.2, BLTP1, CBX5, RAB11FIP2, DLG1, KMT2E, DDX42, ALMS1, MEIS1, ISL1, AC096582.9, RALGAPB, SCML2, CHRDL1, CPSF6, CCNI, LDOC1, UBE3A, ARHGEF9, TNFRSF19, OTUD3
